GO term: rRNA (cytosine-C5-)-methyltransferase activity
Species: Dictyostelium discoideum
Database: Gene Ontology annotations
Description: Catalysis of the transfer of a methyl group from S-adenosyl-L-methionine to cytosine to form 5-methylcytosine in small subunit ribosomal RNA.
Identifier: GO:0009383
Parent terms: is a C-methyltransferase activity; is a rRNA (cytosine) methyltransferase activity
Aspect: molecular function
Evidence codes: IBA biological aspect of ancestor

Genes annotated directly: enables, IBA (7):
- DDB_G0269676 (hypothetical protein)
- nol1 (NOL1/NOP2/Sun family protein)
- DDB_G0267872 (NOL1/NOP2/Sun family protein)
- DDB_G0295715 (NOL1/NOP2/Sun family protein)
- DDB_G0290553 (NOL1/NOP2/Sun family protein)
- DDB_G0273417 (hypothetical protein)
- DDB_G0273547 (hypothetical protein)
